Transcription factor: CTSG (cathepsin G)
Species: Homo sapiens
Database: TransmiR v3, ChIP-seq

Level 1: binding at a predicted promoter (3):
- hsa-mir-3648-2
- hsa-mir-12136
- hsa-mir-10396a
